# Widely spaced toes

Organism: Homo sapiens
Source: Human Phenotype Ontology gene annotations

An overall widening of the spaces between the digits.

Genes with this phenotype in their diseases (3):
- DNMT3A (DNA methyltransferase 3 alpha): Tatton-Brown-Rahman syndrome (ORPHA:404443, occasional)
- DSP (desmoplakin): lethal acantholytic epidermolysis bullosa (OMIM:609638, 1/1)
- PHF6 (PHD finger protein 6): Borjeson-Forssman-Lehmann syndrome (OMIM:301900)

Identifier: HP:0008094
Parent terms: is a Abnormal toe morphology
